# RP11-133K1.7

Organism: Homo sapiens
Source: miEAA, NPInter mature

microRNAs (3):
- hsa-miR-139-3p
- hsa-miR-371a-3p
- hsa-miR-520f-3p
